GO term: adenylate cyclase-activating G protein-coupled bile acid receptor signaling pathway
Species: Rattus norvegicus
Database: Gene Ontology annotations
Description: An adenylate cyclase-activating G protein-coupled receptor signaling pathway initiated by a ligand binding to a bile acid receptor on the surface of the target cell, and ending with the regulation of a downstream cellular process.
Identifier: GO:0038184
Parent terms: is a cell surface receptor signaling pathway; is a adenylate cyclase-activating G protein-coupled receptor signaling pathway; is a bile acid signaling pathway
Aspect: biological process
Evidence codes: IBA biological aspect of ancestor; IEA electronic annotation; ISO sequence orthology; ISS sequence or structural similarity

Genes annotated directly (3):
- Mrgpre (MAS related GPR family member E): involved in, ISS; ISO
- Gpbar1 (G protein-coupled bile acid receptor 1): involved in, IBA; IEA; ISO
- Gnas (GNAS complex locus): involved in, ISO
